Relations of Homo sapiens KCNH3 in curated interaction databases, through Pathway Commons

KCNH3 interacts with LRRC59 (IntAct/BioGRID) [PMID 30021884]; TOP3B (BioGRID) [PMID 35748872].